Phenotype: increased thyroid gland weight
Species: Mus musculus
Database: Mouse Genome Informatics, Mammalian Phenotype annotations of single-gene genotypes
Description: higher than average weight of the thyroid gland
Identifier: MP:0020169
Parent terms: is a enlarged thyroid gland

Genes whose perturbation gives this phenotype (2):
- Ids (iduronate 2-sulfatase): Ids<tm1Muen>/Y PMID:17876721
- Thrb (thyroid hormone receptor beta): Thrb<tm5Few>/Thrb<tm5Few> PMID:16100573; Thrb<tm5Few>/Thrb<+> PMID:16100573; Thrb<tm1.1Syc>/Thrb<tm1.1Syc> PMID:15231697
